Transcription factor: TIGD6 (tigger transposable element derived 6)
Species: Homo sapiens
Database: ChEA3 tissue library, circulatory
Content: genes co-expressed with the factor in samples of this tissue

Co-expressed genes (300):
AGA, FIP1L1, GORAB, AC090094.1, RIDA, PJA1, LNP1, AL109923.1, IFT70A, PRPF18, PANX1, ZNF343, IL7, ARMCX1, HSD11B1, RP11-231C18.3, HSPA1L, DPP4, WIPI1, RAB3GAP1, SLC39A6, DDX50, SLC9D1, SMYD3, TBL2,
EVC2, CTSK, THG1L, BBS12, ADPRM, PTGFR, KCND2, ZSCAN20, TWIST1, ADH5, FAP, PCGF1, MCEE, PIGCP1, ZNF622, GRIA3, MME, HDLBP, PLEKHG6, ARFGAP3, TXNRD3, COPB2, RUFY1, DORIP1, IFTAP,
FKBP9, VPS41, IFT57, DCTN1, ADAMTS6, FAM3C2P, OPTN, TIGD2, ALDH8A1, SLC66A3, ZNF222, WDR35, POLR3D, FER1L6, YPEL4, ZNF155, XPOT, CUL4A, JRKL, CCL7, DYRK3, PAMR1, RP11-27I1.4, ZNF132, DARS1,
HSF2BP, ANKRA2, RIMBP3, CTTN, RAB9A, XPC, PELO, BBS7, PARD3, TPST1, SLC25A43, RXFP4, RP11-3B12.4, CCDC136, TRIM32, ASAH2B, RP11-762B21.5, RIMKLBP2, COMMD3-BMI1, ZFYVE9, ANKRD27, HLCS, AC009237.8, ZNF404, BIVM-ERCC5,
ADO, ENPP7P4, DYNC2H1, PMS2P3, CD63, ATRN, CA12, P4HA2, SCG2, TRMT11, TIMMDC1, TTLL1, CDKL4, HEPH, IFT70B, ITGB1P1, PAPPA2, TTC12, ZNF112, PIGV, ERCC5, FGF7, HK1, CCDC89, LACC1,
SCG5, PARP3, SLC2A3P1, RNF20, RMND1, GCC1, SPIN3, P4HA1, IMPACT, SUGCT, DNAJC1, DNAI3, LPAR1, SNX29P1, FAM114A1, ZNF311, GOLGA5, PPP3CC, SEC23A, TOPORSLP, RND3, AC096949.1, COPG1, TBC1D23, CYP2U1,
GPRASP2, SCFD1, FAN1, SERF1AP1, DDB1, CPS1, TYW1, NBR1, IFNWP19, MSANTD4, UBXN8, STXBP5, RP11-439M15.1, OPN1SW, GPR176, RP11-65B7.2, TRIT1, PCDH18, NSMAF, ACO1, IARS1, TIMM8AP1, MCHR1, YAE1, RP11-458D21.5,
GBE1, SARS1, C3orf18, NPR3, PLXNA1, RP11-170N16.2, SLC35B3, STN1, IQUB, FST, SV2A, USP40, SIL1, DDR2, PMS2P6, PIERCE2, SLC9A7, PELI3, SPTLC1, DEPDC7, RP11-403I13.4, CDYL, IFT140, EXT2, NOC3L,
RPS6KC1, CATSPERE, CFAP43, ABCB6, ERMAP, UBE2D3P3, OR13E1P, CLNS1A, NRSN1, LAMA1, PARG, URI1, REXO2, DPYD, GOLGA8Q, FAT1, RP11-98J23.2, APLF, NT5E, IGF2R, DNM1P47, MFAP1, STX18, EARS2, MTATP6P29,
HSD17B4, SART3, NIF3L1, LAMC1, AC026348.1, AL022397.1, EAPP, TAF12, DHRS7, LMAN1, CBR1, ADAM9, AC090625.1, ACTR8, IFT74, TTC8, RP11-432B6.3, B3GNT9, DSE, CTD-2547E10.3, MOSPD1, ZNF491, VTI1B, RP11-111K18.1, SERGEF,
DHRS7B, TAS1R3, CYP19A1, C22orf46P, CDK20, AC005086.3, ISCU, FBN1, ABHD5, RPTN, RP11-395C17.1, ARMC9, RIPK1, EXOC4, IMP3, ZNF229, NTAN1P2, ATMIN, FSBP, NTN3, ZNF625-ZNF20, SNX24, WARS2, NSMCE1, DHX32,
RAB27B, FARS2, KYAT3, LIMA1, ATP8B2, LRRC15, GALNT5, NKIRAS1, CTSL, ATP6V1H, NEK11, LRRC17, FRMD6, NBPF3, RNH1, OXSM, SNUPN, UTP25, AIG1, CALU, RMC1, ZNF287, RTL1, ARHGEF25, CHMP5
